# Hermaphroditism

Organism: Homo sapiens
Source: Harmonizome dataset DisGeNET Gene-Disease Associations
Set type: disease
Association: gene-disease associations curated from genetic association studies
Measurement: genetic association by data aggregation from genome-wide association and other genetic association studies

Genes (32):
- AFM (afamin)
- AKR1C1 (aldo-keto reductase family 1 member C1)
- AKR1C2 (aldo-keto reductase family 1 member C2)
- AKR1C3 (aldo-keto reductase family 1 member C3)
- AR (androgen receptor)
- CDIPT (CDP-diacylglycerol--inositol 3-phosphatidyltransferase)
- CDK11B (cyclin dependent kinase 11B)
- CDK19 (cyclin dependent kinase 19)
- CELF3 (CUGBP Elav-like family member 3)
- CYP19A1 (cytochrome P450 family 19 subfamily A member 1)
- DMRT1 (doublesex and mab-3 related transcription factor 1)
- FBXW7 (F-box and WD repeat domain containing 7)
- GFER (growth factor, augmenter of liver regeneration)
- GPN1 (GPN-loop GTPase 1)
- HSD17B3 (hydroxysteroid 17-beta dehydrogenase 3)
- HSP90B1 (heat shock protein 90 beta family member 1)
- LHCGR (luteinizing hormone/choriogonadotropin receptor)
- MAPK15 (mitogen-activated protein kinase 15)
- MECR (mitochondrial trans-2-enoyl-CoA reductase)
- MNAT1 (MNAT1 component of CDK activating kinase)
- NBEAL1 (neurobeachin like 1)
- NPR1 (natriuretic peptide receptor 1)
- NPTXR (neuronal pentraxin receptor)
- PEA15 (proliferation and apoptosis adaptor protein 15)
- PKD2 (polycystin 2, transient receptor potential cation channel)
- PLSCR4 (phospholipid scramblase 4)
- PRKD2 (protein kinase D2)
- SGSM3 (small G protein signaling modulator 3)
- SLC25A3 (solute carrier family 25 member 3)
- SRY (sex determining region Y)
- TRRAP (transformation/transcription domain associated protein)
- ZFPM2 (zinc finger protein, FOG family member 2)

Link: https://www.disgenet.org/browser/0/1/0/C0019269
